# neural tissue regeneration

Organism: Mus musculus
Source: Gene Ontology annotations
Aspect: biological process
Evidence codes: IDA direct assay; IEA electronic annotation; IGI genetic interaction; IMP mutant phenotype

The regrowth of neural tissue following its loss or destruction.

Genes annotated directly (8):
- 9630013A20Rik (RIKEN cDNA 9630013A20 gene): acts upstream of or within, IDA PMID:28041882
- Abcg2 (ATP binding cassette subfamily G member 2 (Junior blood group)): acts upstream of or within, IMP (occurs in brain) PMID:22545122
- Vps54 (VPS54 GARP complex subunit): involved in, IMP PMID:24141020
- Abcb1a (ATP-binding cassette, sub-family B member 1A): acts upstream of or within, IMP (occurs in brain) PMID:22545122
- Abcc1 (ATP-binding cassette, sub-family C member 1): acts upstream of or within, IMP (occurs in brain) PMID:22545122
- Gnat2 (G protein subunit alpha transducin 2): acts upstream of or within, IGI with Gnat1 PMID:30111842 | involved in, IEA
- Abcb1b (ATP-binding cassette, sub-family B member 1B): acts upstream of or within, IMP (occurs in brain) PMID:22545122
- Gnat1 (G protein subunit alpha transducin 1): acts upstream of or within, IGI with Gnat2 PMID:30111842 | involved in, IEA

Identifier: GO:0097719
Parent terms: is a tissue regeneration
